Organism: Homo sapiens
Source: Harmonizome dataset DrugBank Drug Targets
Set type: drug
Association: protein-drug associations by manual literature curation
Measurement: association by literature curation

Genes (18):
ABCB1 ABCC2 CYP2C19 CYP2C8 CYP2C9 CYP2D6 CYP3A4 CYP3A5 CYP3A7 HDAC2 HMGCR ITGAL PON3 SLCO1A2 SLCO1B1 UGT1A1 UGT1A3 UGT2B7

Gene set: Lovastatin
A fatty acid ester that is mevastatin carrying an additional methyl group on the carbobicyclic skeleton. It is used in as a antilipemic drug and has been found in fungal species such as Aspergillus terreus and Pleurotus ostreatus (oyster mushroom). (Chemical Entities of Biological Interest Ontology, CHEBI_40303)
Link: http://www.drugbank.ca/drugs/DB00227
